Organism: Homo sapiens
Source: MSigDB 2026.2.Hs, GO cellular component

Members (12):
- IL18 (interleukin 18)
- IL22RA2 (interleukin 22 receptor subunit alpha 2)
- IL36RN (interleukin 36 receptor antagonist)
- TNFRSF6B (TNF receptor superfamily member 6b)
- IL33R (interleukin 33 receptor)
- IL36R (interleukin 36 receptor)
- RARRES2 (retinoic acid receptor responder 2)
- IL22 (interleukin 22)
- IL33 (interleukin 33)
- IL18BP (interleukin 18 binding protein)
- CCRL2 (C-C motif chemokine receptor like 2)
- TNFSF14 (TNF superfamily member 14)

Gene set: GOCC_DECOY_RECEPTOR_COMPLEX
decoy receptor complex
Exact source: GO:0140368
